Organism: Mus musculus
Source: UniBind robust binding sites (part 1 of 4)
Method: ChIP-seq peaks with a well-placed motif match, within 1000 bases of a transcription start site; from most of the collection's experiments

Genes with a site, most supported first (9534):
Tmem131, Mff, ENSMUSG00000097564, Scyl3, Rpf2, Dohh, Utp20, Tmem17, Gga3, Mrps7, Rptor, Tepsin, Ndufaf8, Exd2, Fars2, Lyrm4, Mrpl36, Iqcg, Rpl35a, Fam162a, Mix23, Bnip1, Zfp563, Aars2, Mrps18a,
Ndufa2, Ik, Mrpl11, Taf5, Ptpa, Rpap1, Gba1, Rprd2, Trit1, Sfpq, Gpatch3, Zbtb40, N4bp2l2, Sirt2, Nfkbib, Sphk2, Rpl18, Zfp747l1, Use1, Zbed6, Zc3h11a, Ppp1r12b, Mrps14, Tomm40l, Usf1,
Rrp15, ENSMUSG00000097784, Gtf3c6, ENSMUSG00000065870, Snord3a, Fig4, Ak9, Tpgs1, Wdr18, Cirbp, Ndufs7, Cradd, Spryd4, Tbrg4, Aftph, Trappc2b, Top3a, Smcr8, Cox10, ENSMUSG00000087497, Mpdu1, Mir1934, Eif4a1, Zzef1, Cyb5d2,
Mettl16, Zfp207, Med1, Med24, Tmem101, Prpsap1, Srsf2, Scfd1, Erh, Slc39a9, Cipc, Gm10433, Gm48296, Tmed9, Caml, Txndc15, Mtx3, Ptcd2, Mrps27, Srek1, Chchd1, ENSMUSG00000097577, Slmap, Actr8, Chd8,
Gm43766, Mettl3, Oxa1l, Psmb5, Ccdc25, Ppp2r2a, Pick1, Gm49486, Ndufa6, Nup50, Racgap1, Cbx5, Hnrnpa1, Naa60, Gm20695, Yars2, Alg3, Eef1akmt4, Eef1ece2, Tra2b, Osbpl11, Hacd2, ENSMUSG00000116840, Poglut1, Smim11,
Rcan1, Mrpl18, Tcp1, Uqcc2, Lemd2, Nfya, Oard1, Fem1a, Ehd3, Prepl, Camkmt, Ppp1r21, Pik3c3, Iws1, Lman1, Cuedc2, ENSMUSG00000043623, Fam204a, Dync2i2, Crat, Exosc2, Ttll11, Gpr155, ENSMUSG00000087176, Nup35,
Acp2, ENSMUSG00000086206, Commd9, Nat10, Cdin1, Gm13977, Knstrn, Knl1, Spg11, Zc3h6, Gm10762, Spef1, Shld1, Mkks, Slx4ip, Gm56450, Sec23b, Abhd12, Cpne1, Rbm12, Gm28036, Ndrg3, Pcif1, Slc25a44, Chtop,
Rbm8a, 6330549D23Rik, Pde4dip, Wdr77, Atp5pb, Gm42890, Prpf38b, Zzz3, C9orf72, ENSMUSG00000084828, Tbc1d2, Cdk5rap2, Cyb5rl, Mrpl37, Osbpl9, Lrrc41, Uqcrh, Rpa2, Szrd1, Zbtb17, ENSMUSG00000048406, A430005L14Rik, Sdf4, B3galt6, Napepld,
Mrpl1, Chfr, Kctd10, Ube3b, Git2, Vps33a, Sfswap, ENSMUSG00000104873, Plod3, Znhit1, Mospd3, ENSMUSG00000105408, Cnpy4, Taf6, Fbxl18, Zc3hc1, Kdm3a, Mrpl19, ENSMUSG00000079511, Ccdc142, 1600020E01Rik, Sumf1, Necap1, Ndufa9, Ddx47,
Zfp524, Fiz1, Gm44973, Dmac2, Supt5, Mrps12, Sars2, Ech1, Med25, Rpl13a, Grwd1, ENSMUSG00000110020, Clpb, Rrm1, Zfp143, ENSMUSG00000073867, Zbed5-ps, Vps35l, ENSMUSG00000108979, ENSMUSG00000053081, Usp31, Xpo6, Pagr1a, Pagr1b, Zfp764l1,
Zfp764, Prr14, Mcmbp, Timm44, Thap1, Lrp2bp, Ankrd37, Ndufa13, Tssk6, Uba52, Zfp882, Zfp617, Mcm5, Farsa, N4bp1, ENSMUSG00000098434, Ciapin1, Coq9, Psmd7, Prkcsh, Odad3, Rnf26, Gm26737, Gm49380, Map2k5,
Mto1, Gm17324, Slc17a5, Morf4l1, Gk5, Wdr48, Gm2449, Lars2, Gnl3l, Imp4, Vma22, Mrps9, Wdr75, Trip12, Fbxo36, Gigyf2, Pask, Ppp1r7, Septin2, Hdlbp, Sept2, Thap4, Atg4b, Actr3, Yod1,
Ipo9, Cep350, ENSMUSG00000102833, Abl2, Cenpl, Dars2, Mpc2, Dcaf6, Pou2f1, Gm26665, Usp21, Ufc1, Pfdn2, Nit1, Dcaf8, Tatdn3, Nsl1, Afg1l, Pdss2, Nus1, Ccar1, Pcnt, Ptbp1, E130317F20Rik, Stk11,
Rexo1, Ap3d1, Oaz1, Pias4, Washc4, Mrpl42, Thap2, Zfc3h1, Lemd3, Usp15, ENSMUSG00000099088, Gm4129, Os9, Pym1, Ppp4r3b, ENSMUSG00000086725, Rufy1, Clk4, Msantd5l, Zcchc10, Lyrm7, Tmem11, Ywhae, Glod4, Mrm3,
Gosr1, Phf12, Eral1, Rpl23a, ENSMUSG00000065676, Cct6b, Zfp830, Heatr6, Luc7l3, Nfe2l1, Mrpl45, Klhl11, Dnajc7, Nkiras2, Atp6v0a1, Nbr1, Brca1, Gpatch8, Nmt1, Hexim2, Ftsj3, Psmc5, Ddx5, Cog1, Srp68,
Exoc7, Jmjd6, Mettl23, Mfsd11, Arhgdia, ENSMUSG00000102881, Cenpo, Ptrhd1, Strn3, Ap4s1, Zfyve26, Srsf5, ENSMUSG00000112880, Rbm25, Tmed10, Gm47819, Slirp, ENSMUSG00000079036, Snw1, Galc, Gm47439, Ppp4r3a, D130020L05Rik, Cpsf2, Ndufb1,
Wdr20, Mok, 4921507G05Rik, Mark3, 2810029C07Rik, Uqcrb, Ramacl, Ndufs6, Btf3, Gm9828, Ndufs4, Mrps30, ENSMUSG00000097411, Adk, Hnrnpc, Prmt5, Acin1, Pspc1, Xpo4, Micu2, ENSMUSG00000097303, Polr3d, Mir320, Rbm26, Mtdh,
Rpl30, ENSMUSG00000115685, Zhx2, Tyw2, Puf60, Hsf1, Bop1, Ddx17, Rpl3, ENSMUSG00000105167, Tab1, Ep300, ENSMUSG00000080527, Aco2, Phf5a, Rrp7a, Samm50, Sbf1, Kansl2, Atf1, Krt86, Zfp740, Slc61a1, Dnaja3, Glyr1,
Ubn1, Nagpa, Alg1, Ube2l3, Eif2b5, Abhd10, Hemk2, Son, Gart, Scaf8, Gm21926, Elob, Atp6v0c, Eci1, Tmem217b, Tbc1d22b, Tmem217, Gm28052, Ccdc167, ENSMUSG00000117434, U2af1, Wiz, Zfp414, Rpl7l1, Taf8,
Mydgf, Safb2, Safb, Ranbp3, Ndc80, Mettl4-ps1, Atl2, Mettl4, 2700099C18Rik, Mtpap, Kif5b, ENSMUSG00000117519, Epc1, Wdr33, Apc, Gm10548, Hspa9, Fbxo38, Spink10, Nars1, Tcf4, Cxxc1, Mrpl21, Ighmbp2, Rbm4,
Bbs1, Rab1b, Sf3b2, Gm50203, Otub1, Mark2, Bscl2, Rfx3, Cstf2t, Rpp30, Arhgap19, Ndufb8, Pprc1, Slc68a1, Smc3, Gm50402, Shoc2, Bbip1, Ccdc186, Suv39h2, Taf3, ENSMUSG00000103570, Rabl6, Qsox2, Tsc1,
Gpr107, D330023K18Rik, Fpgs, Psmb7, Mmadhc, Gm13483, Fnbp4, Mtch2, Kbtbd4, Ndufs3, Ttc17, 2810002D19Rik, Elp4, Immp1l, Oip5os1, Anapc1, Nsfl1c, Zfp341, ENSMUSG00000097602, Rbm39, Rnf114, Mfn1, Ndufb5, Mrpl47, Ndufc1,
Serp1, Eif2a, ENSMUSG00000106553, Gpatch4, Rab13, Rps27, Jtb, Ints3, Gabpb2, Gm16740, Arnt, Ensa, Wars2, St7l, Capza1, Rbm15, Strip1, ENSMUSG00000078604, Rpl34, Gm42997, Rpf1, Pnisr, Lyrm2, Tzmp1, Topors,
Tm2d1, ENSMUSG00000088548, Urod, Hectd3, Nfyc, Rlf, Ppt1, Ppie, AU040320, Ncdn, Ppp1r8, Pigv, Ubxn11, Dnajc11, Thap3, Rer1, Morn1, Ube2j2, Rsbn1l, A630072M18Rik, Slc5a6, Atraid, Gtf3c2, ENSMUSG00000101678, Gpn1,
ENSMUSG00000107142, Tbc1d14, Zcchc4, Ociad1, Zfp326, Mtf2, Sart3, Coq5, Rbm19, Zcchc8, Kntc1, Rsrc2, Snrnp35, Bud23, Dnajc30, Zcwpw1, Dnaaf5, ENSMUSG00000086873, Exoc4, Lrguk, Nup205, Tra2a, Hnrnpa2b1, Mrpl35, Smyd5,
Rab7, Ccdc174, Gm44712, Slc25a26, Uba3, Phb2, Emg1, Smim10l1, Wbp11, BC049715, Mrps35, Kptn, Zc3h4, Zfp574, Paf1, Med29, Zfp260, Gm44686, Mrps11, Mrpl46, Rab30, ENSMUSG00000074024, Rnf169, Xntrpc, Rnf121,
Xndc1, Eif4g2, Tnrc6a, Spns1, Maz, Tial1, Gm32816, Ate1, Abraxas2, Tmem80, Deaf1, Tubgcp3, 4931415C17Rik, Plpbp, ENSMUSG00000091154, Zfp866, Atp13a1, Sugp1, Mau2, Ccdc124, Babam1, Zfp961, Hmgxb4, Anapc10, Abce1,
Gm50464, Trmt1, Rad23a, Dhps, Dync1li2, ENSMUSG00000110630, Slc7a6os, Prmt7, Tango6, Nob1, Glg1, Mphosph6, ENSMUSG00000074065, Usp10, ENSMUSG00000092329, Fsaf1, Gnpat, Gm26397, Tomm20, Cep57, Fam76b, Fdx2, Gm49373, Atg4d, Msantd2,
Fam219b, ENSMUSG00000097445, Rpl4, Zwilch, U2surp, Gm28424, Klhdc8b, Ccdc71, Qrich1, Uqcrc1, Ccdc12, Gm42470, Rbm3, Rbm3os, Uba1, Zfp182, Zfx, Phf8, Kdm5c, Arfgef1, Ube2w, Gm38342, Lmbrd1, Sf3b1, Clk1,
Relch, Pign, Ptpn4, Rab3gap1, Ppp1r15b, Gm26616, Timm17a, Rc3h1, Prrc2c, Mpz, Sdhc, B4galt3, Dedd, Ncstn, Copa, Pex19, Drc8, Gm38293, Fbxo28, Angel2, Tab2, Hbs1l, Hnrnph3, Pbld2, Sbno2,
Dot1l, Sppl2b, Lsm7, Hcfc2, Ccdc59, Mettl25, Zdhhc17, Tbc1d15, Cnot2, Gm31593, Naca, Ormdl2, Sarnp, Ewsr1, Rhbdd3, Mrps24, Ogdh, Ppia, Rab1a, Cfap36, Pwwp2a, Maml1, Hnrnph1, 2810021J22Rik, Arf1,
Gid4, Atpaf2, Usp22, Epn2, Ube2g1, Tsr1, Psmd11, Appbp2, Appbp2os, Nme1, Nme1-nme2, Atp5mc1, Wipf2, Coa3, Cntd1, Rundc1, Gm27029, Ptges3l, Ccdc43, Arf2, Nol11, Prkar1a, Eif4a3, Nbas, Adam17,
Gm49586, Ccdc71l, Snx13, Klhl28, Togaram1, Arid4a, 3110056K07Rik, Fam161b, Coq6, Isca2, Npc2, Nrde2, Btbd7, Setd3, Ccnk, Net1, Prpf4b, ENSMUSG00000113170, Ippk, Auh, Sfxn1, Faf2, Fam193b, Hnrnpk, Rmi1,
Polk, Cert1, Gm48133, Kat6b, Mrpl52, Naa16, Fbxl3, Brix1, Rad1, Rad21, Zhx1, Gm29394, Chrac1, Pla2g6, Gtpbp1, ENSMUSG00000103520, L3mbtl2, Srebf2, Smdt1, Poldip3, Rnu12, Atxn10, Creld2, Alg12, Ncaph2,
Lmf2, 4833422M21Rik, Ddx23, Eif4b, Atp5mc2, Mettl22, Usp7, Hic2, Gm49573, Crkl, Abcf3, Gm15760, Ubxn7, Lrch3, Pcnp, Gbe1, Gabpa, Atp5pf, Atp5po, ENSMUSG00000087190, Morc3, ENSMUSG00000116927, Ezr, Map3k4, 4732491K20Rik,
Psmb1, Akap8, ENSMUSG00000084600, Cyp4f41-ps, Zfp472, Zfp763, Polr1c, Yipf3, Tjap1, Zfp318, Mrps10, Fam98a, Fez2, Srsf7, Ttc39d, Mir1893, Gm28529, Esco1, Rprd1a, Tpgs2, AW554918, Polr2d, Gm26533, Matr3, Spata24,
Gm50318, Pfdn1, Zmat2, Dctn4, Atp5f1a, Haus1, Timm21, Fbxo15, Ndufs8, Rce1, Rbm4b, Yif1a, Kat5, Dpf2, Gm42067, Mrpl49, Fau, Sf1, ENSMUSG00000079467, Cox8a, Tmem223, Ganab, Tmem138, Cyb561a3, Ranbp6,
Kif20b, Tnks2, Zfp518a, Mir8092, Cnnm2, Smndc1, ENSMUSG00000117768, Prdx3, Sec16a, 0610009E02Rik, Surf2, Surf1, Med27, Urm1, Spout1, Lrrc8a, ENSMUSG00000100747, Nup188, Dolk, Epc2, ENSMUSG00000086603, Marchf7, Arfgap2, Cstf3, Ubr1,
Tmem87b, Slc20a1, Gm56350, Cds2, Csnk2a1, Tm9sf4, Asxl1, 2500004C02Rik, Itch, Pigu, Mir695, Tti1, Rprd1b, Dhx35, Zfp335, Zfp335os, Cse1l, Adnp, Rab22a, Ppp4r1l-ps, Lsm14b, Dido1, Mrps28, Ythdf3, Rpl22l1,
ENSMUSG00000103827, Mynn, Sec62, ENSMUSG00000097786, Intu, Pgrmc2, Naa15, Exosc8, Alg5, Ift80, Smc4, Gatb, ENSMUSG00000085527, Snx27, Pip5k1a, Ddx20, Slc72a1, Tet2, Eif4e, Mir1956, Gtf2b, Miga1, Pigk, Cryz, Tyw3,
Ankrd13c, Ints8, Ubap1, Rpp25l, Zfp189, Mrpl50, Usp1, Btf3l4, Gpbp1l1, Nasp, Rps8, Gm26330, Snord55, Rnf220, St3gal3, Stk40, Bsdc1, Dnajc8, Pdik1l, Syf2, Pnrc2, Eif4g3, Hp1bp3, Ubr4, Prdm2,
Ubiad1, Lrrc47, Ccnl2, Pex1, Rbm48, Fastk, Rbm33, Tmem214, Eif2b4, Snx17, Pisd, Nelfa, Htt, Dhx15, 9230114K14Rik, Ube2k, Slain2, ENSMUSG00000052154, Rchy1, Thap6, Hnrnpd, Cops4, Atp5me, ENSMUSG00000118523, Unc119b,
Fbxo21, ENSMUSG00000088085, Ubc, Gm10382, Rcc1l, B230377A18Rik, Lrwd1, Alkbh4, Cops6, Zfp157, Rac1, Lmtk2, Atp5mf, Ubl3, Hmgb1, Pds5b, Mios, Tmem168, Wasl, Nrf1, Mkln1, Mkln1os, Ubn2, Fmc1, Tpk1,
Polr1a, Ptcd3, Pole4, Aup1, Htra2, Pcgf1, Zfp638, Tia1, Nfu1, Xpc, Lsm3, Dcp1b, Lpcat3, Ing4, Gm44597, Ndufa3, Cnot3, ENSMUSG00000085039, Hspbp1, Ube2s, Zfp784, U2af2, Gm45133, Zfp606, Zfp128,
Sympk, Foxa3, Dyrk1b, Timm50, Pak4, Samd4b, Gm26920, Zfp566, Lsm14a, ENSMUSG00000108732, Zfp507, E130304I02Rik, 1700028J19Rik, 2410002F23Rik, Gm26247, Gm28496, Emc10, Garin5a, Bax, Ube3a, Mtmr10, Gm45212, Chaserr, Ttll13, Mesd,
Gm49493, Tmem126b, Emsy, Rps3, Snord15a, Xrra1, Spcs2, Polr3e, Ubfd1, Ears2, Rbbp6, ENSMUSG00000108452, Ino80e, Hirip3, Zfp747, Srcap, 1700008J07Rik, Rnf40, Cfap119, Armc5, Zfp696, Acadsb, Ikzf5, Tollip, Tspan32os,
Atp7b, Alg11, Polb, Kat6a, Tnks, ENSMUSG00000054247, Atp6v1b2, Slc18a1, Armc6, Sugp2, Map1s, Sin3b, Slc10a7, Rbmxl1, Usp38, Dcaf15, D8Ertd738e, Gadd45gip1, Cnot1, 4930513N10Rik, Tsnaxip1, Ranbp10, Ist1, Vac14, Aars1,
Trappc2l, Galns, Spg7, Mtmr2, Pin1, Raver1, ENSMUSG00000086016, ENSMUSG00000111497, Ilf3, ENSMUSG00000110915, Qtrt1, Gm16853, Septin7, Rpusd4, Sir2l1, Vps11, Gm5617, Rbm7, Rdx, Scaper, Gm7435, Pias1, Trip4, Snx1, Polr2m,
Mapk6, 4933433G15Rik, Eef1a1, Rasa2, Stag1, Dnajc13, Gm37563, Manf, ENSMUSG00000090207, ENSMUSG00000102324, Rbm5, Ip6k1, 4930535L15Rik, Ip6k2, Dhx30, Oxsr1, Eif1b, D830035M03Rik, 1110059G10Rik, Kif15, Flicr, Ppp1r3f, Suv39h1, Rpgr, Ddx3x,
Ndufb11, Rbm10, Idh3g, Ssr4, Mecp2, Tab3, Ogt, Jpx, ENSMUSG00000099189, Cox7b, Huwe1, Hsd17b10, Tceanc, Lman2l, Maip1, Tyw5, Arpc2, Aamp, Pnkd, Rnf25, Stk36, Ing5, Zranb3, R3hdm1, Gm46246,
Tor1aip1, Tor1aip2, Cacybp, 4933417C20Rik, Zbtb37, Gas5, Gm26224, Gm22357, Gm22489, Tmco1, Uhmk1, 4930500M09Rik, ENSMUSG00000086350, Cox20, Acbd3, Sde2, Kctd3, Ints7, Dtl, Lats1, Reps1, Ahi1, Cd164, Qrsl1, Rtn4ip1,
Gopc, Serinc1, Smarcb1, Pdxk, Bsg, Gm25794, Lmnb2, Eef2, Apba3, Mrpl54, Bltp3b, Slc25a3, Ube2n, Ppp1r12a, Patz1, Sf3a1, Ccdc157, Mtmr3, Ccdc117, Etaa1, ENSMUSG00000086468, Fam161a, Usp34, Papolg, ENSMUSG00000084769,
Pnpt1, Rps27a, Clhc1, Cnot6, Ppp2ca, ENSMUSG00000093006, Zfp672, Sh3bp5l, Zfp39, ENSMUSG00000086063, Cops3, Prpsap2, Akap10, Ncor1, Map2k4, Ctc1, Vamp2, Polr2a, Ankfy1, Pafah1b1, Mnt, Dph1, Timm22, Nsrp1, Mir423,
Pigs, Poldip2, Vma12, Wsb1, Coil, Mrpl27, Eme1, Pip4k2b, Mir8102, Fbxo47, Gm11630, Lsm12, Bptf, Helz, ENSMUSG00000059706, Mrpl58, Sumo2, Recql5, Sap30bp, Pgs1, Aspscr1, Narf, Asxl2, 1110002L01Rik, Sf3b6,
Ddx1, Kidins220, ENSMUSG00000113774, Hbp1, Ralgapa1, ENSMUSG00000046747, ENSMUSG00000092949, Pnn, Fkbp3, Pole2, Gm47545, Med6, Efcab11, Tdp1, Trip11, ENSMUSG00000093579, Eif5, Klc1, Wdr37, Gm48374, Psma2, Mrpl32, Rala, ENSMUSG00000113528, H4c8,
Gm11335, BC005537, Eef1e1, Dek, ENSMUSG00000114681, ENSMUSG00000097375, Fam120a, Secisbp2, Sptlc1, Rnf44, Lman2, Cep72, Cox7c, Kdg4, Ppwd1, Cenpk, Cwc27, Srek1ip1, Gpbp1, Mtrex, Dhx29, Pdhb, Cep15, Gm49355, Usp54,
ENSMUSG00000099966, Uqcc5, Wdhd1, Socs4, Gm49150, 1700123O20Rik, Dleu2, ENSMUSG00000097997, ENSMUSG00000098626, Extl3, Fndc3a, Sucla2, Sugt1, Rimoc1, Gm2093, Rictor, Sub1, Golph3, 1810049J17Rik, Eif3e, Deptor, Zfat, Cyc1, Zftraf1, Mief1,
Atf4, Slc38a1, Smarcd1, Rmi2, Cep20, Prkdc, Mcm4, Gm49595, Tmem191, Magef1, Atp13a3, Dlg1, Lmln, Snx4, Polq, Rabl3, Gtf2e1, Tmem242, Chd1, Ppp2r1a, Gm49761, Srrm2, Kctd5, E4f1, Luc7l,
Crebrf, Srsf3, Gm16196, Akap8l, Zfp799, Zfp81, Hsp90ab1, Mrpl2, Klc4, Alkbh7, Ndufv2, Wdr43, ENSMUSG00000117637, Socs5, Ino80c, Brd8, Kif20a, Cdc23, Etf1, Slc35a4, Apbb3, Snx2, Prrc1, Grpel2, 1500015A07Rik,
Fech, 4930503L19Rik, Stard6, Ppp6r3, Kmt5b, Kdm2a, Malat1, Zfp91, Lpxn, Gm44505, Ptar1, Ermp1, Hif1an, Btrc, ENSMUSG00000114673, Poll, Dpcd, Dclre1a, Nhlrc2, Csf2ra, Yme1l1, Mastl, Snora17, Snhg7os, Ttc16,
Ptrh1, Psmd5, Cntrl, Rab14, Ppp6c, Rif1, Ubr3, Hnrnpa3, Gm24574, Cwc22, Fbxo3, 4931422A03Rik, Hipk3, Lin7c, Gpr176, Tmem87a, Ganc, Haus2, Lrrc57, Hypk, Serinc4, Myef2, Mrps5, Zfp661, Trpc4ap,
Ncoa5, Ube2v1, Gm14235, ENSMUSG00000087648, Pfdn4, Gm16796, Gid8, Zfp512b, Phc3, Supt20, Dhx36, Mrpl24, Rit1, Atp8b2, Mrpl9, Oaz3, Pogz, Zfp687, ENSMUSG00000085956, Sf3b4, ENSMUSG00000097204, Csde1, Lrig2, ENSMUSG00000105659, Stxbp3,
Dbt, Ptbp2, Gm42567, Metap1, Fubp1, Dnajb4, Akirin2, Zfp292, Dctn3, Hint2, Reck, Trmo, Rad23b, Usp24, Tmem59, Tceanc2, Eri3, Thrap3, Kpna6, Zcchc17, Snrnp40, Snora73a, Snhg3, Phactr4, Wasf2,
Hmgcl, ENSMUSG00000059291, Kdm1a, Mrto4, Emc1, Sdhb, Fbxo42, Exosc10, Tardbp, Ube4b, Pank4, Ssu72, Dmtf1, Pmpcb, 5031425E22Rik, Ube3c, Preb, Rbks, Babam2, Ppp1cb, Gm43312, Maea, Grpel1, 2210406O10Rik, Mrfap1,
Rab28, Tapt1, Gm42984, Sgcb, Gm43799, Cep135, Srp72, Mrps18c, Helq, Gm43511, Zfp644, Gm28039, Idua, Gm57857, Hectd4, Naa25, Ppp1cc, Anapc7, Nipsnap2, Gtf2i, Bcl7b, Rhbdd2, Ywhag, Cux1, Zfp68,
Gm42815, Zkscan5, Casd1, Capza2, Ing3, Tnpo3, Cnot4, Luc7l2, Serbp1, Krcc1, Mir8112, Rpn1, Nr2c2, Ppp4r2, Raf1, ENSMUSG00000107994, Hnrnpf, Gm43863, Itfg2, Crebl2, Lockd, Atf7ip, Gm44140, Dera, C2cd5,
Rpl28, Zfp110, Nop53, ENSMUSG00000093249, Fbxo46, Clptm1, Zfp180, Psenen, U2af1l4, Gm49396, Usf2, ENSMUSG00000097750, Pdcd2l, Pepd, Etfb, Etfbl, Akt1s1, Tbc1d17, Mir707, Fuz, Fancf, Tm2d3, Selenos, Gm45081, Btbd1,
Picalm, 2310010J17Rik, Pcf11, Snord14a, Rps13, Gm44777, Taok2, Fbxl19, Kat8, Glrx3, Echs1, Stxbp2, Arglu1, Mir7654, Ash2l, Sorbs2, Hmgb2, Zfp868, Gm20422, Crtc1, Klhl26, Ell, Rpl18a, Rfx1, C330011M18Rik,
Get3, Trir, Ctcf, Agrp, Gm5914, Cenpt, Cog8, Nip7, Terf2, Mir7075, Zfp821, Klhl36, Banp, Gm27011, Zfp469, Alkbh8, Birc2, Swsap1, Zfp810, Prdm10, 4930517E14Rik, Hspa8, Ddx6, Arcn1, Bud13,
Sdhd, Timm8b, Cul5, Gm16124, Dennd4a, Sltm, Tex9, Senp6, Zfp949, Mrps22, Pccb, Cnot10, Dync1li1, Ctnnb1, Higd1a, ENSMUSG00000111079, Exosc7, Zdhhc3, Gripap1, Wdr13, Usp11, Araf, Cul4b, Thoc2, Stag2,
Gm37564, Ints6l, Rbmx, Hcfc1, Irak1, Mir718, Mir5132, Gdi1, Vbp1, Klhl15, Yipf6, Med12, Abcb7, Atrx, Taf9b, Prps1, Gm15201, Rab9, Terf1, Cnnm3, Cflar, Eef1b2, Ndufs1, Wdfy1, Ilkap,
Insig2, Gm37174, Xpr1, Dusp12, Gm26620, Ndufs2, Lin9, Cr1l, Bclaf1, ENSMUSG00000069713, Hint3, Ranbp2, Sirt1, Ado, Chchd10, Pofut2, Gm10941, Btbd2, Usp44, Cpsf6, Mirlet7i, ENSMUSG00000112237, Mettl1, Eef1akmt3, Atp5f1b,
Snord59a, ENSMUSG00000111947, Rpl41, Rps26, Ccm2, Gm24000, Ttc1, Iba57, Alkbh5, Gm45605, Zswim7, Ttc19, Snord49b, Snord49a, 2410006H16Rik, Ctdnep1, Elp5, ENSMUSG00000105100, Pelp1, Psmb6, Spag7, Rpain, Nup88, Ovca2, Nle1,
Taf15, Tubd1, Rps6kb1, Cltc, Srsf1, Gm11508, Kat7, Gm11520, Hoxb5, Gm12359, Casc3, Nsf, Kansl1, Cep112, Gna13, Gm11696, Kctd2, Atp5pd, Tmem94, Mrpl38, Ubald2, Tnrc6c, Csnk1d, Itsn2, Gm3625,
Atad2b, Pum2, Snx6, Cfl2, ENSMUSG00000113209, Ppp2r3c, Prorp, Hif1a, ENSMUSG00000097729, Acot2, Papola, Dync1h1, Gm35558, Coa8, Bag5, Zmynd11, C230035I16Rik, H3c6, Jarid2, Zfp748, 9430065F17Rik, Jmy, Mier3, Ppp3cb, 1810062O18Rik,
Vdac2, Tasor, Nisch, Psmc6, Atg14, Thtpa, Hmbox1, Ints9, Med4, Tsc22d1, Clybl, Prkaa1, Ebag9, Eif3h, Rnf139, Gm49356, Zc3h3, Gga1, Adsl, Rbx1, Rangap1, Twf1, Cers5, Letmd1, ENSMUSG00000097827,
Pfdn5, Copz1, Eef2kmt, Hapstr1, Ube2v2, Parl, Get1, Zfp52, Noxo1, Gfer, Lmf1, Brpf3, Gm49864, Hnrnpm, Pfdn6, Wdr46, Mrps18b, Ppp1r10, Ubxn6, Lclat1, Cebpz, Ndufaf7, Ppm1b, 1110020A21Rik, Gm18763,
Wac, ENSMUSG00000117505, Kctd1, Trappc8, Zfp24, Sft2d3, Tcerg1, Ccdc112, Phax, Aldh7a1, Seh1l, Gm26910, Aip, Rps6kb2, Drap1, AI837181, Vps51, Gnaq, Pten, Exoc6, Npm3, Gm15491, Gbf1, Dennd10, Usp6nl,
ENSMUSG00000118578, Tubb4b, Abl1, Gm13427, LOC139307843, Ppig, Tlk1, Metap1d, Celf1, Psmc3, Gm13778, Harbi1, Atg13, Inafm2, Ctdspl2, Mageb3, Chchd5, Idh3b, Atrn, ENSMUSG00000085566, 6820408C15Rik, Zcchc3, Actr5, Serinc3, 0610039K10Rik,
Slc9a8, Aurka, Cstf1, Atp5f1e, Ythdf1, Zfand1, Ect2, 1700125G22Rik, Fxr1, Gm43077, Jade1, Setd7, Tsc22d2, Ccnl1, Gm37305, Rps3a1, Gm37933, Cct3, Tsacc, Smg5, Mtx1, Pias3, Ubxn2b, Coa7, Orc1,
Prpf38a, Nsun4, Slc2a1, Svbp, Meaf6, Gm12932, Srsf4, Arid1a, Hmgn2, Eloa, Vps13d, Mthfr, Clcn6, Rpl22, Akap9, Abhd1, Mxd4, Fam193a, Lrpap1, Tmem128, Med28, Fip1l1, Hnrnpdl, Cox6a1, ENSMUSG00000107288,
Plbd2, Ddx54, Rita1, Tmem116, Erp29, Pptc7, Atp2a2, Sbno1, ENSMUSG00000099144, Gm37415, Psph, Cct6a, Spdye4b, Rbak, Kdelr2, Gm20635, Rpl21, Smim30, 1110019D14Rik, Mkrn1, Gm10244, Casp2, Cul1, ENSMUSG00000052241, Skap2,
Gm44077, Lsm5, Mrpl53, ENSMUSG00000087578, Kbtbd8, ENSMUSG00000085413, Suclg2, Brk1, Bcl2l13, Mrpl51, Ncapd2, Ybx3, Aebp2, Zfp329, Rps5, Arhgap35, Gm29443, Dmwd, Bckdha, Exosc5, Hnrnpl, Gm44702, Psmd8, Zfp146, Gm5113,
1700020L13Rik, Wdr62, Gm17077, Gpatch1, Gm15545, Prmt1, Scaf1, Gtf2h1, Hps5, Ints4, Eif3f, Rpl27a, Usp47, Ccp110, Mettl9, ENSMUSG00000053358, Gm44729, Zfp689, B130055M24Rik, Zfp668, Eef1akmt2, Ppp2r2d, Mapk1ip1, Tspan4, Polr2l,
Tnfrsf22, Map2k7, Gm49320, Gm10060, Fnta, Pcm1, Eps15l1, Gm45779, Itfg1, Phkb, Bbs2, Pdf, Kars1, Terf2ip, Spc24, Dock6, Ppp2r1b, Man2c1, Man2c1os, Bbs4, Armc8, Rbm15b, Ifrd2, Gm16343, Glb1,
Tmppe, Gpkow, Upf3b, Mbnl3, Atp6ap1, Ikbkg, Fam3a, Dkc1, F8, Fundc2, Eif2s3x, Chm, Ammecr1, Fam120c, A230072E10Rik, Rps6ka3, Eif1ax, Eif2s3y, AI597479, Tgfbrap1, Orc2, Gm15834, Nucks1, Smg7, Dhx9,
Creg1, H3f3a, H3f3aos, Rev3l, Traf3ip2os1, Sgpl1, 2610008E11Rik, Med16, ENSMUSG00000095023, Tmem259, Fzr1, Gm10778, BC024063, Nfyb, Metap2, Dtx3, F420014N23Rik, Morc2a, Tug1, Nipsnap1, Cep68, Npm1, Xtbd1, Mrpl22, Wrap53,
Trp53, Derl2, Mis12, Mybbp1a, Tax1bp3, Emc6, Srr, Smg6, Prpf8, Nf1, Synrg, Med13, Ska2, Prr11, Snf8, Klhl10, Nt5c3b, Dusp3, Cfap97d1, Mettl2, Psmd12, ENSMUSG00000087259, Cbx4, Foxk2, Rab10,
Pfn4, Fam228b, Arhgap5, Nfkbia, Trappc6b, Atl1, Map4k5, Gphn, Gm48226, Ppp2r5c, Gm19605, Zfp839, Btbd6, Gdi2, Tasor2, E2f3, Uqcrfs1, Rreb1, Snrnp48, Bloc1s5, Gm47400, Arl10, Rab24, Zbed3, Map3k1,
ENSMUSG00000089785, Oxsm, Ngly1, Rpl15, Nkiras1, Ndst2, Pabpn1, Ngdn, Mphosph8, Btf3-ps18, Ipo5, Oxct1, ENSMUSG00000087221, Mtmr12, Drosha, 6030458C11Rik, Taf2, Tnrc6b, Celsr1, Rapgef3, Kmt2d, Gm49437, ENSMUSG00000116506, Crebbp, Rogdi,
Mapk1, Ccdc116, Ydjc, Snap29, Pi4ka, Ccdc50, Gtpbp8, Rpl24, Gm28037, Tbc1d23, Wtap, Mettl26, Ppil1, Gm50068, Brd4, Gm26549, Ndufa7, Rps28, Zbtb22, Slc39a7, Rxrb, Gm20427, Tsbp1, ENSMUSG00000082103, Atf6b,
Rab5a, Sema6b, Birc6, Msh2, Usp14, Ube2d2a, Mcc, Commd10, ENSMUSG00000117588, Srfbp1, C330018D20Rik, Csnk1a1, Txnl1, Wdr7, Ptpn2, Adnp2, Naa12, Txnl4a, Atp9b, Grk2, Arl2, Ppp1r14b, Dnajc4, Slc3a2, Eef1g,
Sdhaf2, Cpsf7, Tmem216, Klf9, Mir1192, Sgms1, Sgms1os1, Mms19, Ubtd1, Wbp1l, Bmi1, 4930447M23Rik, Pdss1, ENSMUSG00000069136, Dolpp1, Phf19, Strbp, Med19, Tmx2, Gm28635, Arhgap1, Zfp408, Lpcat4, Ivd, Nusap1,
Oip5, Snx5, Mgme1, Dtd1, Naa20, Cep250, Cnbd2, Scand1, Chd6, Gm45447, Zmynd8, Gmeb2, E2f5, Fndc3b, Elf2, 4930577N17Rik, Selenot, Gon4l, Ash1l, Dap3, Clk2, Ube2q1, 4632404H12Rik, Cgn, Tars2,
Bola1, H2ac21, H2ac20, Gm15444, ENSMUSG00000106431, Nudt17, Cfap418, ENSMUSG00000106355, Dpy19l4, Virma, Tmem67, Rbm12b2, Slc35a1, Gng10, Snapc3, Mier1, Atpaf1, Mrps15, Zfp362, Rsrp1, Lypla2, Pex14, Rheb, Hadha, Hadhb,
Mapre3, Yes1, ENSMUSG00000107277, Rnf4, Zfp518b, Ythdc1, 5430416N02Rik, ENSMUSG00000098711, ENSMUSG00000098793, Gm42690, Wdfy3, ENSMUSG00000106492, Lrrc8d, Crlf2, Med13l, Vps29, Rad9b, Diablo, Ogfod2, ENSMUSG00000085433, Tctn2, Ran, Srrt, Braf, Cnbp,
ENSMUSG00000107798, ENSMUSG00000108010, Mcm2, Wnk1, Chd4, Mir7045, Gapdh, Cdkn1b, Fam234b, Eps8, Ipo8, 2610017A05Rik, Gm44983, ENSMUSG00000109080, Zfp582, Strn4, Fkrp, Trappc6a, Bloc1s3, Hnrnpul1, Zfp27, Mir7668, ENSMUSG00000086184, Zfp619, Atf5,
ENSMUSG00000074141, Nup62, Prr12, Dhdh, Nucb1, Mkrn3, Tars3, Chd2, Iqgap1, Tmem135, Gm44995, Ddias, Prcp, Alg8, Arhgef17, Fhip1b, Gm45885, Apbb1, Sbf2, Fus, Xkr5, 2610005L07Rik, Dctn6, Colgalt1, Tpm4,
Asf1b, Gm10644, Hook2, Aktip, Herpud1, Gm15890, Arl2bp, Setd6, Pskh1, Txnl4b, Dhx38, Rfwd3, Afg3l1, Dync2h1, Cep126, Endod1, Zfp809, Neil1, Fbxo9, Cilk1, Rnf7, Wdr82, Usp4, Mlh1, Epm2aip1,
Htatsf1, Mtmr1, Mtcp1, Brcc3, Cmc4, Igbp1, Nono, Chic1, ENSMUSG00000081004, Armcx1, Morf4l2, Uty, Ddx3y, Ncoa2, Mcm3, Sgo2a, Nop58, Creb1, Rpe, Dgkd, Gm19582, Dnajb3, Hdac4, Epb41l5, Eif2d,
Kdm5b, Ddx59, 9230116N13Rik, Tpr, Odr4, A130010J15Rik, Ginm1, L3mbtl3, Tspyl1, Lims1, Zwint, Gatd3a, Nfic, Tmpo, Cfap54, Gm47671, Gm33677, Ppm1h, Vps54, Trim41, Septin8, 4930412M03Rik, B9d1, ENSMUSG00000060808, Zfp287,
Camta2, Ncbp3, ENSMUSG00000083161, Slfnlnc, Msi2, C030037D09Rik, Hoxb3os, Stat5b, Ccdc40, Tbc1d16, Kif3c, ENSMUSG00000097627, Gm48309, E2f6, Nova1, Rps29, ENSMUSG00000099021, ENSMUSG00000105788, ENSMUSG00000106279, Aldh6a1, Lin52, Larp4b, H4c6, H4c1, Nsd1,
Pcbd2, Wdr41, Fam169a, Il3ra, Gm23502, Xkr6, Xpo7, Lrch1, Dzip1, Zfr, Trio, Ywhaz, Gm41300, Ubr5, Gm49312, Rims2, Emc2, Gm10373, Sntb1, Pycr3, Scrt1, H1f0, Gm49544, Rps19bp1, Mapk8ip2,
Dnajc22, Bcdin3d, 1110013H19Rik, Hmox2, Pmm2, Tmem186, 2610318N02Rik, Mir130b, Mir301b, Dgcr2, Gm20518, Eif4a2, Snord2, Rnf168, Acat2, Nudt3, Gm49741, Zfp871, ENSMUSG00000091968, Zfp101, Daxx, BC051226, Rps18, Vps52, Ring1,
Mir219a-1, Gm26940, Mir219c, Hsd17b8, Rnf5, Mdc1, Map4k3, ENSMUSG00000054957, Ttc7, 4833418N02Rik, Syt4, Sra1, Pcdhga6, Tmed7, Eif1a, Lmnb1, Tcof1, Ppargc1b, Rpl17, Gm23301, Snord58b, Tmem134, ENSMUSG00000117718, Pyroxd2, Gm32441

Transcription factor: Yy1 (YY1 transcription factor)
